gonadal dysgenesis
Homo sapiens, Alliance of Genome Resources disease annotations

A disorder of sexual development that is characterized by a progressive loss of germ cells on the developing gonads of an embryo.

Identifier: DOID:14447
Synonyms: gonadal agenesis; gonadal dysgenesis syndrome
Parent terms: is a disorder of sexual development; is a hypogonadism
Child terms with annotated genes: Perrault syndrome (8); dilated cardiomyopathy-hypergonadotropic hypogonadism syndrome (1); 46,XX sex reversal (4); 46,XY complete gonadal dysgenesis (16); 46 XX gonadal dysgenesis (14); Turner syndrome (3)
Evidence codes: IAGP association of genotype and phenotype; IEA electronic annotation

Associated genes (5):
- TSPYL1 (TSPY like 1): implicated, IAGP PMID:15273283
- STARD13 (StAR related lipid transfer domain containing 13): implicated via orthology, IEA based on cv-c (Dme)
- NR5A1 (nuclear receptor subfamily 5 group A member 1): implicated via orthology, IEA based on Nr5a1 (Rno)
- STARD8 (StAR related lipid transfer domain containing 8): implicated via orthology, IEA based on cv-c (Dme)
- DLC1 (DLC1 Rho GTPase activating protein): implicated via orthology, IEA based on cv-c (Dme)

Shown not to apply (1):
CBX2

Further genes annotated to more specific terms (40):
- SOHLH1 (spermatogenesis and oogenesis specific basic helix-loop-helix 1)
- NR2F2 (nuclear receptor subfamily 2 group F member 2)
- IGF1 (insulin like growth factor 1)
- HARS1 (histidyl-tRNA synthetase 1)
- FANCL (FA complementation group L)
- DAP3 (death associated protein 3)
- VDR (vitamin D receptor)
- CYP11A1 (cytochrome P450 family 11 subfamily A member 1)
- MCM9 (minichromosome maintenance 9 homologous recombination repair factor)
- SRY (sex determining region Y)
- CBX2 (chromobox 2)
- AKR1C2 (aldo-keto reductase family 1 member C2)
- HARS2 (histidyl-tRNA synthetase 2, mitochondrial)
- TWNK (twinkle mtDNA helicase)
- NUP107 (nucleoporin 107)
- LMNA (lamin A/C)
- SPIDR (scaffold protein involved in DNA repair)
- ALPI (alkaline phosphatase, intestinal)
- DHX37 (DEAH-box helicase 37)
- MAP3K1 (mitogen-activated protein kinase kinase kinase 1)
- ZSWIM7 (zinc finger SWIM-type containing 7)
- ERAL1 (Era like 12S mitochondrial rRNA chaperone 1)
- LARS2 (leucyl-tRNA synthetase 2, mitochondrial)
- HROB (homologous recombination factor with OB-fold)
- NR0B1 (nuclear receptor subfamily 0 group B member 1)
- MRPS22 (mitochondrial ribosomal protein S22)
- SOX9 (SRY-box transcription factor 9)
- DHH (desert hedgehog signaling molecule)
- IGFBP3 (insulin like growth factor binding protein 3)
- FSHR (follicle stimulating hormone receptor)
- ZFPM2 (zinc finger protein, FOG family member 2)
- HSD17B4 (hydroxysteroid 17-beta dehydrogenase 4)
- ALPL (alkaline phosphatase, biomineralization associated)
- ESR2 (estrogen receptor 2)
- AKR1C4 (aldo-keto reductase family 1 member C4)
- PSMC3IP (PSMC3 interacting protein)
- ALPP (alkaline phosphatase, placental)
- BMP15 (bone morphogenetic protein 15)
- CLPP (caseinolytic mitochondrial matrix peptidase proteolytic subunit)
- ALPG (alkaline phosphatase, germ cell)
